CD8+ T cell, Bone marrow, Early T-cell progenitor acute lymphoblastic leukemia
Homo sapiens, CellMarker 2.0

Cell Ontology: CL:0000625
Papers: Single-cell RNA-seq reveals developmental plasticity with coexisting oncogenic states and immune evasion programs in ETP-ALL. Blood 2020 (PMID 33227818)
Tissue: Bone marrow
Condition: Early T-cell progenitor acute lymphoblastic leukemia

Marker genes (12):
- ANK3 (ankyrin 3): experiment (PMID 33227818)
- AQP3 (aquaporin 3 (Gill blood group)): experiment (PMID 33227818)
- CD28 (CD28 molecule): experiment (PMID 33227818)
- CD8A (CD8 subunit alpha): experiment (PMID 33227818)
- CD8B (CD8 subunit beta): experiment (PMID 33227818)
- CST7 (cystatin F): experiment (PMID 33227818)
- IKZF3 (IKAROS family zinc finger 3): experiment (PMID 33227818)
- MAL (mal, T cell differentiation protein (MAL blood group)): experiment (PMID 33227818)
- PRDM1 (PR/SET domain 1): experiment (PMID 33227818)
- PRF1 (perforin 1): experiment (PMID 33227818)
- THEMIS (thymocyte selection associated): experiment (PMID 33227818)
- ZBTB38 (zinc finger and BTB domain containing 38): experiment (PMID 33227818)
